GO term: troponin complex
Species: Mus musculus
Database: Gene Ontology annotations
Description: A complex of accessory proteins (typically troponin T, troponin I and troponin C) found associated with actin in muscle thin filaments; involved in calcium regulation of muscle contraction.
Identifier: GO:0005861
Parent terms: is a protein-containing complex; part of striated muscle thin filament
Child terms with annotated genes: cardiac Troponin complex (3)
Aspect: cellular component
Evidence codes: IBA biological aspect of ancestor; IDA direct assay; IEA electronic annotation; ISO sequence orthology

Genes annotated directly (3):
- Tnnc1 (troponin C, cardiac/slow skeletal): part of, IEA; ISO
- Tnnc2 (troponin C2, fast): part of, IBA; IEA; ISO
- Tnnt2 (troponin T2, cardiac): part of, IDA PMID:12832403; IEA; IBA; ISO

Genes annotated directly: part of, IEA; IBA; ISO (5):
Tnni1, Tnni2, Tnni3, Tnnt1, Tnnt3
